# PC(20:3(8Z,11Z,14Z)/20:0)

Organism: Homo sapiens
Source: Harmonizome dataset HMDB Metabolites of Enzymes
Set type: metabolite
Association: protein-metabolite associations by manual literature curation
Measurement: association by literature curation

Genes (77):
PLD6 PCTP PLD4 PITPNB ATP9A SGMS2 ATP8B1 ABCB4 PLD2 PLA2G5 LPCAT3 PLSCR2 ATP11A PEBP4 CEPT1 LCAT ATP10B CHPT1 PLA2G4D PLA2G4C PEMT LPCAT1 PLTP ATP8B4 PLA2G4F
PEBP1 LYPLA1 PLA2G2A PITPNA PLA2G2E ATP11B SGMS1 PLSCR5 LPCAT2 LYPLA2 APOA5 BDH1 PLSCR3 ATP8B3 PLA2G4A PLA2G15 ATP10A MOGAT2 SCGB1A1 PLA2G6 PTDSS1 PLA2G1B PLA2G4E PCYT1A ATP8B2
PITPNM2 PNPLA6 PLA2G3 PLA2G10 PLA2G12A PLSCR1 ATP10D LRAT PITPNM3 PLA2G12B ATP8A2 PLA2G2F ARFGAP1 CLC PLD3 PLA2G4B ATP11C PLCD3 PLA2G2D PITPNM1 PLB1 PCYT1B ATP8A1 PLA2G2C PLSCR4
PLD1 CHKA

Link: http://www.hmdb.ca/metabolites/HMDB08406
